Disease: hyperlipoproteinemia type IV
Species: Xenopus tropicalis
Database: Alliance of Genome Resources disease annotations
Description: A hypertriglyceridemia disorder, often with autosomal dominant inheritance. It is characterized by the persistent elevations of plasma TRIGLYCERIDES, endogenously synthesized and contained predominantly in VERY-LOW-DENSITY LIPOPROTEINS (pre-beta lipoproteins). In contrast, the plasma CHOLESTEROL and PHOSPHOLIPIDS usually remain within normal limits.
Identifier: DOID:1172
Synonyms: carbohydrate inducible hyperlipemia; endogenous hyperlipidaemia; familial hyperlipoproteinemia type 4; Familial Type IV Hyperlipoproteinemia; Fredrickson type IV hyperlipoproteinemia; Fredrickson type IV lipidaemia
Parent terms: is a Hypertriglyceridemia; is a Hyperlipoproteinemias
Evidence codes: IEA electronic annotation

Associated genes (1):
- apoa5 (apolipoprotein A5): implicated via orthology, IEA based on APOA5 (Hsa)
